Organism: Canis lupus familiaris
Source: Gene Ontology annotations
Aspect: cellular component
Evidence codes: IBA biological aspect of ancestor; IEA electronic annotation

Genes annotated directly (3):
- GRIA3: part of, IBA
- GRID1: part of, IBA
- GRID2: part of, IBA

Genes annotated directly: part of, IEA (9):
NRN1, SHISA7, SHISA6, VWC2, VWC2L, OLFM3, CACNG5, ABHD12, CPT1C

Genes annotated directly: part of, IBA; IEA (9):
CACNG8, CACNG4, CACNG7, SHISA9, SHISA8, ABHD6, GRIA1, CACNG2, CACNG3

GO term: AMPA glutamate receptor complex
An assembly of four or five subunits which form a structure with an extracellular N-terminus and a large loop that together form the ligand binding domain. The C-terminus is intracellular. The ionotropic glutamate receptor complex itself acts as a ligand gated ion channel; on binding glutamate, charged ions pass through a channel in the center of the receptor complex. The AMPA receptors mediate fast synaptic transmission in the CNS and are composed of subunits GluR1-4, products from separate genes. These subunits have an extracellular N-terminus and an intracellular C-terminus.
Identifier: GO:0032281
Synonyms: alpha-amino-3-hydroxy-5-methyl-4-isoxazolepropionic acid selective glutamate receptor complex; AMPA-selective glutamate receptor complex
Parent terms: is a ionotropic glutamate receptor complex
